noradrenergic neuron differentiation
Danio rerio, FishEnrichr library Phenotype GeneRIF Predicted zscore

Set type: genes predicted for the term from their co-expression with genes already linked to it

Genes (100):
- ajuba (ajuba LIM protein)
- alcamb (activated leukocyte cell adhesion molecule b)
- arf1 (ARF GTPase 1)
- arf5 (ADP-ribosylation factor 5)
- ascl1a (achaete-scute family bHLH transcription factor 1a)
- ascl1b (achaete-scute family bHLH transcription factor 1b)
- boc (BOC cell adhesion associated, oncogene regulated)
- cav3 (caveolin 3)
- ccndx (cyclin Dx)
- cdh2 (cadherin 2, type 1, N-cadherin (neuronal))
- cdkn1ca (cyclin dependent kinase inhibitor 1Ca)
- cdx4 (caudal type homeobox 4)
- cemip2 (cell migration inducing hyaluronidase 2)
- col18a1a (collagen type XVIII alpha 1 chain a)
- cxcl12b (C-X-C motif chemokine ligand 12b)
- cyp26c1 (cytochrome P450 family 26 subfamily C member 1)
- dbx1b (developing brain homeobox 1b)
- dla (deltaA)
- dld (deltaD)
- dlx5a (distal-less homeobox 5a)
- dpy30 (dpy-30 histone methyltransferase complex regulatory subunit)
- e2f7 (E2F transcription factor 7)
- eif1axb (eukaryotic translation initiation factor 1A X-linked b)
- elavl1a (ELAV like RNA binding protein 1a)
- epha4a (eph receptor A4a)
- ewsr1a (EWS RNA binding protein 1a)
- fbl (fibrillarin rRNA 2'-O-methyltransferase)
- fezf2 (FEZ family zinc finger 2)
- fgf3 (fibroblast growth factor 3)
- fzd7a (frizzled class receptor 7a)
- gar1 (GAR1 ribonucleoprotein)
- gata2a (GATA binding protein 2a)
- gbx2 (gastrulation brain homeobox 2)
- gli2a (GLI family zinc finger 2a)
- gli2b (GLI family zinc finger 2b)
- gpc4 (glypican 4)
- greb1 (growth regulating estrogen receptor binding 1)
- her1 (hairy-related 1)
- her12 (hairy-related 12)
- her2 (hairy-related 2)
- her8a (hairy-related 8a)
- hes6 (hes family bHLH transcription factor 6)
- hoxb1a (homeobox B1a)
- hoxd4a (homeobox D4a)
- id1 (inhibitor of DNA binding 1, HLH protein)
- igf2bp1 (insulin like growth factor 2 mRNA binding protein 1)
- isl2a (ISL LIM homeobox 2a)
- lfng (LFNG O-fucosylpeptide 3-beta-N-acetylglucosaminyltransferase)
- mab21l2 (mab-21-like 2)
- mdka (midkine a)
- meis3 (myeloid ecotropic viral integration site 3)
- meox1 (mesenchyme homeobox 1)
- msgn1 (mesogenin 1)
- myf5 (myogenic factor 5)
- naca (nascent polypeptide associated complex subunit alpha)
- neurog1 (neurogenin 1)
- nkx6-1 (NK6 homeobox 1)
- nkx6-2 (NK6 homeobox 2)
- nog1 (noggin 1)
- notch3 (notch receptor 3)
- nr2e1 (nuclear receptor subfamily 2, group E, member 1)
- nr2f1a (nuclear receptor subfamily 2, group F, member 1a)
- nrarpa (NOTCH regulated ankyrin repeat protein a)
- olig4 (oligodendrocyte transcription factor 4)
- otpb (orthopedia homeobox b)
- pbx4 (pre-B-cell leukemia transcription factor 4)
- pcdh18b (protocadherin 18b)
- pitx3 (paired-like homeodomain 3)
- plod1a (procollagen-lysine, 2-oxoglutarate 5-dioxygenase 1a)
- pmm2 (phosphomannomutase 2)
- pou3f2b (POU class 3 homeobox 2b)
- prdm12b (PR domain containing 12b)
- prim1 (DNA primase subunit 1)
- ptch2 (patched 2)
- ptmab (prothymosin alpha b)
- rpl22 (ribosomal protein L22)
- rpl36 (ribosomal protein L36)
- rps19 (ribosomal protein S19)
- ryk (receptor like tyrosine kinase)
- sae1 (SUMO1 activating enzyme subunit 1)
- sec31a (SEC31 homolog A, COPII coat complex component)
- selenoh (selenoprotein H)
- serpinh1b (serpin peptidase inhibitor, clade H (heat shock protein 47), member 1b)
- six3b (SIX homeobox 3b)
- smad1 (SMAD family member 1)
- smarca4a (SWI/SNF related BAF chromatin remodeling complex subunit ATPase 4a)
- smo (smoothened, frizzled class receptor)
- sox11a (SRY-box transcription factor 11a)
- sox2 (SRY-box transcription factor 2)
- ssrp1a (structure specific recognition protein 1a)
- tbx2a (T-box transcription factor 2a)
- tfap2a (transcription factor AP-2 alpha)
- tnnt2c (troponin T2c, cardiac)
- tnnt3a (troponin T type 3a (skeletal, fast))
- vangl2 (VANGL planar cell polarity protein 2)
- wls (Wnt ligand secretion mediator)
- wnt5b (wingless-type MMTV integration site family, member 5b)
- yap1 (Yes1 associated transcriptional regulator)
- zbtb16a (zinc finger and BTB domain containing 16a)
- znf503 (zinc finger protein 503)
